Spontaneous Rupture
Homo sapiens, Rat Genome Database disease ontology annotations

Tear or break of an organ, vessel or other soft part of the body, occurring in the absence of external force.

Identifier: DOID:9008810
Synonyms: Spontaneous Ruptures
Parent terms: is a Anatomical Pathological Conditions
Child terms with annotated genes: BCARD syndrome (1)
Evidence codes: EXP inferred from experiment

Genes annotated directly (1):
- COL5A1 (collagen type V alpha 1 chain): EXP from CTD PMID:20635400

Further genes annotated to more specific terms (1):
- PLOD3 (procollagen-lysine,2-oxoglutarate 5-dioxygenase 3)
